# Cardiomyocyte, Ventricular and atrial

Organism: Homo sapiens
Source: CellMarker 2.0
Tissue: Ventricular and atrial
Condition: normal

Marker genes (1):
- PCDH7 (protocadherin 7): experiment (PMID 32971526)

Cell Ontology: CL:0000746
Papers: Cells of the adult human heart. Nature 2020 (PMID 32971526)
